# BIOCARTA_IFNG_PATHWAY

Organism: Rattus norvegicus
Source: MSigDB C2, Enrichment Map gene sets
Note: members projected from human orthologs

Genes (6):
Ifngr1, Jak1, Ifng, Stat1, Jak2, Ifngr2
